# Sunburn

Organism: Homo sapiens
Source: Rat Genome Database disease ontology annotations
Evidence codes: EXP inferred from experiment; IAGP association of genotype and phenotype; IEP expression pattern; ISO sequence orthology

An injury to the skin causing erythema, tenderness, and sometimes blistering and resulting from excessive exposure to the sun. The reaction is produced by the ultraviolet radiation in sunlight.

Genes annotated directly (6):
- VDR (vitamin D receptor): susceptibility, IAGP PMID:19105801
- ASIP (agouti signaling protein): IAGP from OMIM
- ELN (elastin): IEP PMID:8040608
- NFE2L2 (NFE2 like bZIP transcription factor 2): ISO PMID:18200051
- MMP9 (matrix metallopeptidase 9): susceptibility, IAGP PMID:17346338
- ERCC2 (ERCC excision repair 2, TFIIH core complex helicase subunit): EXP from CTD PMID:17470448

Identifier: DOID:9003386
Synonyms: Sunburns
Parent terms: is a photosensitivity disease; is a Burns
